microRNA set: metanephric distal tubule development
Species: Homo sapiens
Database: miEAA, miRPathDB GO Biological process mature

microRNAs (5):
hsa-miR-1207-5p hsa-miR-4467 hsa-miR-4763-3p hsa-miR-486-3p hsa-miR-6820-5p
